# spermine synthase activity

Organism: Canis lupus familiaris
Source: Gene Ontology annotations
Aspect: molecular function
Evidence codes: IBA biological aspect of ancestor; IEA electronic annotation

Catalysis of the reaction: S-adenosylmethioninamine + spermidine = 5'-methylthioadenosine + spermine.

Genes annotated directly: enables, IEA; IBA (4):
A0A8I3QGQ6, A0A8I3RX35, A0A8I3S269, SMS

Identifier: GO:0016768
Parent terms: is a transferase activity, transferring alkyl or aryl (other than methyl) groups
